GO term: fat cell differentiation
Species: Rattus norvegicus
Database: Gene Ontology annotations
Description: The process in which a relatively unspecialized cell acquires specialized features of an adipocyte, an animal connective tissue cell specialized for the synthesis and storage of fat.
Identifier: GO:0045444
Synonyms: adipocyte cell differentiation; adipocyte differentiation; adipose cell differentiation
Parent terms: is a cell differentiation
Child terms with annotated genes: white fat cell differentiation (24); brown fat cell differentiation (40); beige fat cell differentiation (3)
Aspect: biological process
Evidence codes: IBA biological aspect of ancestor; IDA direct assay; IEA electronic annotation; IEP expression pattern; IMP mutant phenotype; ISO sequence orthology; ISS sequence or structural similarity

Genes annotated directly (19):
- Klf4 (KLF transcription factor 4): acts upstream of or within, ISO | involved in, IEA; ISO
- Vim (vimentin): involved in, IEP PMID:8680470
- Insr (insulin receptor): involved in, IEP PMID:17286602
- Ccr5 (C-C motif chemokine receptor 5): involved in, IEP PMID:17286602
- Ptk2 (protein tyrosine kinase 2): involved in, IEP PMID:17442274
- Mafb (MAF bZIP transcription factor B): involved in, ISS
- Bscl2 (BSCL2 lipid droplet biogenesis associated, seipin): acts upstream of or within, ISO | involved in, ISS; ISO
- Tmem120a (transmembrane protein 120A): involved in, ISS; IBA; ISO
- Tbl1x (transducin (beta)-like 1 X-linked): acts upstream of or within, ISO | involved in, IEA
- Angptl8 (angiopoietin-like 8): acts upstream of or within, ISO | involved in, ISO
- Adig (adipogenin): involved in, IEA
- Metrnl (meteorin-like, glial cell differentiation regulator): involved in, IEA; ISO; ISS PMID:24393292
- Sox8 (SRY-box transcription factor 8): acts upstream of or within, ISO | involved in, ISS
- Tbl1xr1 (TBL1X/Y related 1): involved in, IEA
- Retn (resistin): involved in, IMP PMID:15191360; IBA
- Pparg (peroxisome proliferator-activated receptor gamma): acts upstream of or within, ISO | involved in, ISO
- Fitm1 (fat storage-inducing transmembrane protein 1): involved in, IBA; IEA; ISO
- Bcl2l13 (Bcl2-like 13): acts upstream of or within, ISO | acts upstream of or within positive effect, ISO
- Cebpa (CCAAT/enhancer binding protein alpha): involved in, IDA PMID:11672531; ISS

Genes annotated directly: involved in, ISO (17):
- Arl6 (ARF like GTPase 6)
- Bbs2 (Bardet-Biedl syndrome 2)
- Bbs7 (Bardet-Biedl syndrome 7)
- C1qtnf3 (C1q and TNF related 3)
- Cidea (cell death-inducing DFFA-like effector a)
- Cntn2 (contactin 2)
- Cntnap2 (contactin associated protein 2)
- Dhrs7b (dehydrogenase/reductase 7B)
- Egr2 (early growth response 2)
- Enpp1 (ectonucleotide pyrophosphatase/phosphodiesterase 1)
- Ep300 (EP300 lysine acetyltransferase)
- Glis1 (GLIS family zinc finger 1)
- Grk5 (G protein-coupled receptor kinase 5)
- Mkks (MKKS centrosomal shuttling protein)
- Osbpl11 (oxysterol binding protein-like 11)
- Tfap2b (transcription factor AP-2 beta)
- Trim32 (tripartite motif-containing 32)

Genes annotated directly: involved in, IEA; ISO (15):
Osbpl8, Ffar4, Gata2, Bbs9, Zfpm2, Tcf7l2, Gdf10, Plcb1, Bbs4, Bbs1, Clip3, Tmem120b, Pias1, Smad6, Ttc8

Genes annotated directly: acts upstream of or within, ISO (35):
Adgrf5, Ap1s2, Arid5b, Arxes1, Arxes2, Atf2, Ccnd1, Cebpb, Cebpd, Creb5, Dysf, Eif2ak3, Fam120b, Fbxo9, Fosl2, Gpr180, Gpx1, Gsk3b, Id4, Ifrd1, Ifrd2, Kcnj8, Lrrc8c, Med1, Mettl8,
Negr1, Nipbl, Noc3l, Opa3, Prlh, Rnasel, Runx1t1, Socs1, Socs7, Srebf1

Genes annotated directly: involved in, ISS; IEA; ISO (7):
- Gdf6 (growth differentiation factor 6)
- Ffar2 (free fatty acid receptor 2)
- Hmga2 (high mobility group AT-hook 2)
- Inhbb (inhibin subunit beta B)
- Aloxe3 (arachidonate epidermal lipoxygenase 3)
- Fitm2 (fat storage-inducing transmembrane protein 2)
- Psmb8 (proteasome 20S subunit beta 8)

Genes annotated directly: involved in, ISS; ISO (11):
- Cby1 (chibby 1, beta catenin antagonist)
- Steap4 (STEAP4 metalloreductase)
- Tle3 (TLE family member 3, transcriptional corepressor)
- Zbtb7a (zinc finger and BTB domain containing 7A)
- Atf5 (activating transcription factor 5)
- Sdf4 (stromal cell derived factor 4)
- Nr4a3 (nuclear receptor subfamily 4, group A, member 3)
- Senp2 (SUMO specific peptidase 2)
- Nr4a2 (nuclear receptor subfamily 4, group A, member 2)
- Nr4a1 (nuclear receptor subfamily 4, group A, member 1)
- Mest (mesoderm specific transcript)

Shown not to apply (1):
- Pid1 (phosphotyrosine interaction domain containing 1): involved in, ISO

Further genes annotated to more specific terms (49):
- Retreg1 (reticulophagy regulator 1)
- Bcat2 (branched chain amino acid transaminase 2)
- Mb (myoglobin)
- Aldh6a1 (aldehyde dehydrogenase 6 family, member A1)
- Snai2 (snail family transcriptional repressor 2)
- Ero1a (endoplasmic reticulum oxidoreductase 1 alpha)
- Mrap (melanocortin 2 receptor accessory protein)
- Fabp3 (fatty acid binding protein 3)
- Zfp516 (zinc finger protein 516)
- Pnpla3 (patatin like domain 3, 1-acylglycerol-3-phosphate O-acyltransferase)
- Ncor2 (nuclear receptor co-repressor 2)
- Ucp1 (uncoupling protein 1)
- Nudt7 (nudix hydrolase 7)
- Zfp423 (zinc finger protein 423)
- Ehmt1 (euchromatic histone lysine methyltransferase 1)
- Bnip3 (BCL2 interacting protein 3)
- Plac8 (placenta associated 8)
- Sack1a (scaffolding CK1 anchoring protein A)
- Scd (stearoyl-CoA desaturase)
- Aacs (acetoacetyl-CoA synthetase)
- Lama4 (laminin subunit alpha 4)
- Pex11a (peroxisomal biogenesis factor 11 alpha)
- Prdm16 (PR/SET domain 16)
- Fgf10 (fibroblast growth factor 10)
- Adrb2 (adrenoceptor beta 2)
- Rarres2 (retinoic acid receptor responder 2)
- Adrb1 (adrenoceptor beta 1)
- Npr2 (natriuretic peptide receptor 2)
- Wfdc21 (WAP four-disulfide core domain 21)
- Rgs2 (regulator of G-protein signaling 2)
- Adipoq (adiponectin, C1Q and collagen domain containing)
- Ythdc1 (YTH N6-methyladenosine RNA binding protein C1)
- Ptgs2 (prostaglandin-endoperoxide synthase 2)
- Adrb3 (adrenoceptor beta 3)
- Per2 (period circadian regulator 2)
- Slc39a13 (solute carrier family 39 member 13)
- Sirt1 (sirtuin 1)
- Ctbp2 (C-terminal binding protein 2)
- Itga6 (integrin subunit alpha 6)
- Ebf2 (EBF transcription factor 2)
- Sh2b2 (SH2B adaptor protein 2)
- Slc2a4 (solute carrier family 2 member 4)
- Pdgfra (platelet derived growth factor receptor alpha)
- Selenbp1 (selenium binding protein 1)
- Lamb3 (laminin subunit beta 3)
- Arl4a (ARF like GTPase 4A)
- Fabp4 (fatty acid binding protein 4)
- Dio2 (iodothyronine deiodinase 2)
- Ctbp1 (C-terminal binding protein 1)
